GO term: platelet dense granule
Species: Macaca mulatta
Database: Gene Ontology annotations
Description: Electron-dense granule occurring in blood platelets that stores and secretes adenosine nucleotides and serotonin. They contain a highly condensed core consisting of serotonin, histamine, calcium, magnesium, ATP, ADP, pyrophosphate and membrane lysosomal proteins.
Identifier: GO:0042827
Synonyms: bull's eye body; platelet dense body
Parent terms: is a secretory granule
Child terms with annotated genes: platelet dense granule membrane (3)
Aspect: cellular component
Evidence codes: IEA electronic annotation

Genes annotated directly (1):
- HPS4 (HPS4 biogenesis of lysosomal organelles complex 3 subunit 2): located in, IEA

Further genes annotated to more specific terms (3):
- ABCC4 (ATP binding cassette subfamily C member 4)
- LAMP2 (lysosomal associated membrane protein 2)
- ITPR1 (inositol 1,4,5-trisphosphate receptor type 1)
